# MEF2C (myocyte enhancer factor 2C)

Organism: Homo sapiens
Source: TFLink, small- and large-scale evidence

Targets (1917):
AAGAB, AAMDC, AAR2, AARS1, ABCA6, ABCA7, ABCD2, ABCE1, ABCF2, ABCG1, ABHD3, ABI2, ACAD9, ACBD4, ACKR3, ACP3, ACSF3, ACSL1, ACTA2, ACTB, ACTR10, ADAM17, ADAM28, ADAMTS4, ADAMTS6,
ADAMTSL4, ADAP1, ADAP2, ADAT2, ADAT3, ADCY5, ADD3, ADGRD1, ADGRG1, ADGRL1, ADHFE1, ADNP, ADPGK, AFF1, AFF3, AFTPH, AGO2, AGPAT3, AHSA2P, AIP, AIRIM, AKAP11, AKAP13, AKIRIN2, AKR1B1,
AKR1B15, AKT2, ALB, ALDH1A2, ALG1, ALG10, ALG10B, ALK, ALKBH2, ALPL, ALS2, AMOTL2, AMPD3, ANAPC10, ANAPC13, ANKRA2, ANKRD11, ANKRD17, ANKRD24, ANKRD33B, ANKRD34A, ANKRD40, ANKRD50, ANKRD55, ANKRD6,
ANXA11, ANXA3, ANXA6, AP2A2, AP2B1, AP3B1, AP3M2, AP3S2, AP4B1, AP4E1, APH1B, APMAP, APOLD1, APOO, APRT, AQP1, ARAP1, ARAP2, ARF4, ARFGEF1, ARFRP1, ARHGAP1, ARHGAP10, ARHGAP42, ARHGAP44,
ARHGAP45, ARHGAP9, ARHGDIB, ARHGEF12, ARHGEF2, ARHGEF6, ARHGEF7, ARHGEF9, ARID1A, ARID1B, ARID2, ARID5B, ARL5B, ARL6IP4, ARL6IP5, ARL8B, ARMC2, ARPC5L, ARRB2, ARRDC2, ARSG, ARTN, ARVCF, ASAP1, ASB16,
ASB2, ASB8, ASPSCR1, ASS1, ASXL1, ASXL2, ATAD2B, ATF3, ATF7IP, ATG16L1, ATG5, ATG7, ATL2, ATP1A1, ATP2C1, ATP5MC2, ATP6V0A1, ATP6V0A2, ATP6V0D1, ATP6V1D, ATP6V1E2, ATR, ATXN1L, ATXN2L, ATXN7,
ATXN7L3B, AURKAIP1, AVL9, AZIN2, B2M, B3GALT4, B3GLCT, B4GALT6, B4GALT7, B4GAT1, BABAM1, BACE1, BAG4, BANK1, BARD1, BAZ2A, BBOF1, BBX, BCAP29, BCAR1, BCAS4, BCKDHB, BCL2, BCL9L, BEND6,
BFAR, BHLHA9, BHLHE40, BIN1, BIRC2, BIRC3, BLNK, BLOC1S5, BLOC1S5-TXNDC5, BMS1, BNIP1, BOLA1, BORCS8, BPIFA2, BPNT1, BPTF, BRD10, BRD4, BRF1, BRF2, BTBD17, BTF3L4, BTG1, BTG2, BTRC,
BUB1, BUB1B, BUD23, BZW2, C11orf24, C11orf68, C12orf42, C12orf57, C16orf89, C16orf95, C17orf75, C18orf21, C19orf38, C19orf67, C1orf185, C3, C3orf52, C5orf15, C6orf47, C8G, C8orf76, CA5B, CAB39, CABLES2, CACNA1A,
CALCOCO1, CALM1, CALM2, CALM3, CALML4, CAMK1D, CAMK2D, CAMTA1, CAPS2, CARM1, CASKIN2, CASP8, CAST, CAVIN3, CBL, CBX3, CBX8, CC2D1B, CCAR2, CCDC126, CCDC28A, CCDC28A-AS1, CCDC57, CCDC59, CCDC77,
CCDC88A, CCL15, CCL15-CCL14, CCL2, CCL21, CCL3, CCL3L1, CCNB1IP1, CCNL1, CCNT2, CCR2, CCT2, CCT4, CCZ1B, CD164, CD226, CD36, CD37, CD44, CD48, CD79A, CDC123, CDC42SE2, CDC73, CDCA8,
CDH17, CDHR3, CDK14, CDK17, CDK5RAP3, CDKL5, CDKN2AIP, CDKN2C, CDV3, CEACAM3, CEBPA, CENPE, CENPU, CEP128, CEP135, CEP152, CEP170, CEP250, CEP44, CEP85, CERCAM, CETP, CFAP20, CFAP73, CFLAR,
CFTR, CHAF1A, CHAMP1, CHD9, CHSY1, CIAO2A, CIAO3, CIB2, CIPC, CIRBP, CITED2, CKAP2, CKB, CLASP1, CLASP2, CLDND1, CLEC14A, CLEC16A, CLEC17A, CLEC2D, CLEC7A, CLIC4, CLIC5, CLINT1, CLK3,
CLN3, CLPTM1L, CLTC, CLUH, CLUL1, CMPK2, CMSS1, CMTR1, CNBD2, CNNM4, CNR2, CNTRL, COA1, COG2, COG5, COIL, COL12A1, COL16A1, COL21A1, COL4A3, COMMD1, COMMD10, COMTD1, COPE, COPS4,
COPS7B, COQ4, COQ8B, CORO1A, CORO7, COX16, COX18, COX5A, CPAP, CPNE2, CPNE8, CPSF1, CPSF4, CPT1B, CREB5, CRELD1, CRHR1, CRK, CRTC2, CRYL1, CSK, CSN1S1, CSRNP2, CTCF, CTNNB1,
CTR9, CTSA, CTSC, CTSO, CTTNBP2NL, CTU1, CUEDC1, CUL4A, CWC27, CXCL10, CXCL12, CXCR3, CXXC4, CYB561A3, CYBB, CYP11A1, CYP1B1, CYP4V2, CYREN, DAAM1, DAB1, DACT3, DAPK1, DAXX, DAZAP1,
DAZL, DCAF17, DCLRE1B, DCP1A, DCP1B, DCPH1, DCUN1D4, DDB2, DDN, DDX10, DDX18, DDX21, DDX46, DDX49, DDX51, DECR1, DEGS1, DENND1B, DENND2B, DENND2D, DENND4A, DENND4B, DENND5A, DENND5B, DEPDC5,
DEPP1, DGAT2L6, DGKD, DGKZ, DHPS, DHRS3, DHX8, DIAPH1, DIP2B, DISP2, DLL4, DMAP1, DMRTA2, DMXL2, DNAI7, DNAJA3, DNAJB12, DNAJB13, DNAJB2, DNAJB4, DNAJC17, DNAJC2, DNAJC27, DNAJC3, DNLZ,
DNM2, DNPEP, DOCK2, DOCK7, DOP1A, DOT1L, DPF3, DPY19L4, DR1, DRAP1, DRG2, DSE, DST, DSTYK, DTD1, DTWD2, DUS1L, DUSP10, DUSP16, DUSP2, DUSP22, DUSP5, DUSP8, DZIP1L, EDEM3,
EDN2, EEA1, EEF1AKMT1, EEFSEC, EEIG2, EFHC1, EFNA5, EGLN2, EGR2, EHBP1L1, EIF2B4, EIF2D, EIF2S1, EIF4A2, EIF4E, EIF4E2, EIF5B, ELAVL3, ELAVL4, ELK4, ELP2, EMC7, EMG1, ENDOU, ENPP1,
ENPP3, ENTR1, EP400, EPAS1, EPB41L2, EPM2AIP1, EPOP, EPS15, ERBIN, ERC1, ERCC1, ERCC5, ERCC6L2, ERG28, ERGIC2, ERLIN2, ERMN, ERRFI1, ESCO1, ESF1, ESM1, ESR1, ETFRF1, ETV5, ETV6,
EVL, EXD3, EXOC1, EXOC7, EXOSC3, EYA2, EYS, EZH2, FAF1, FAM107B, FAM117A, FAM124B, FAM168B, FAM174B, FAM227B, FAM3C, FAR2, FBXO10, FBXO34, FBXO36, FBXW11, FBXW5, FCER2, FCHO1, FCN1,
FCRLA, FCSK, FERMT3, FEZ2, FGD6, FGF9, FGR, FHL1, FHOD1, FKBP14, FLI1, FLOT1, FLT3LG, FNBP1L, FNBP4, FNTA, FOSB, FOXK1, FOXK2, FOXN3, FOXP1, FRA10AC1, FRAT2, FRG1, FRMD3,
FRMD4A, FRS3, FRY, FSD2, FTH1, FUOM, FUS, FYTTD1, FZD9, G6PC3, G6PD, GABARAP, GABBR2, GABPA, GABPB1, GADD45B, GALE, GALNT12, GALT, GAMT, GARS1, GAS7, GASK1B, GATAD2A, GBA1,
GBF1, GCLM, GCN1, GDI2, GEMIN6, GEMIN7, GEMIN8, GFER, GFI1, GFI1B, GFM1, GFM2, GGNBP2, GGT7, GIMAP6, GIN1, GIPC2, GJA3, GLIPR1L2, GLIS3, GLT8D1, GLTP, GMDS, GMPS, GNA13,
GNAS, GNE, GNG12, GNPTAB, GNPTG, GOLGA7, GOLGA8M, GOLPH3, GON4L, GORASP2, GPBP1, GPCPD1, GPR107, GPR132, GPR160, GPR174, GPR18, GPR55, GPR82, GPX4, GRAMD1A, GRAMD1B, GRAP2, GRIN2A, GRINA,
GRK2, GRK4, GRM4, GRSF1, GSK3B, GSN, GSTCD, GSTZ1, GTF2A1, GTF2B, GTF2H4, GTF3C3, GTPBP2, GTSF1L, GUSB, GYS1, GYS2, H1-10, H1-2, H1-4, H1-5, H2AC11, H2AC12, H2AC6, H2BC11,
H2BC12, H2BC21, H2BC3, H2BC4, H2BC5, H3C1, H4C1, HAL, HARS1, HARS2, HAUS8, HBG1, HDAC5, HDAC7, HDAC9, HDGF, HDLBP, HEATR3, HEBP2, HECTD1, HELQ, HEMGN, HENMT1, HES1, HEXD,
HEXIM1, HEY2, HHEX, HHIP, HILPDA, HINT1, HIRA, HIVEP1, HJV, HLA-DMB, HLX, HMBS, HMG20A, HMGA1, HMGB1, HMGB4, HMGCL, HMGCR, HNRNPA1, HNRNPA2B1, HNRNPAB, HNRNPK, HNRNPLL, HNRNPM, HNRNPUL1,
HPS4, HSD11B1, HSD17B12, HSD17B3, HSF2BP, HSP90AB1, HSP90B1, HSPB1, HSPE1, HSPE1-MOB4, HSPH1, ICAM1, ICAM2, IDH3A, IDH3B, IER2, IFIT1, IFNLR1, IFT122, IFT56, IGF1, IGF1R, IGFLR1, IGHMBP2, IGKV4-1,
IGLV6-57, IGSF10, IKZF2, IKZF3, IL12A, IL12RB1, IL15, IL1R1, IL21R, IL23R, IL2RB, IL3RA, IL40, IL4I1, IL6ST, ILK, IMMP2L, INO80B, INO80B-WBP1, INO80C, INPP4B, INPPL1, INSR, INTS1, INTS12,
INTS14, INTS15, INTS4, INTS9, INTU, IPCEF1, IPO11, IPO4, IQCH, IQGAP2, IRAG2, IRF2, IRF4, ISG15, IST1, ITGA10, ITGAL, ITGB1, ITGB7, ITGB8, ITPKC, ITPR1, ITPRIP, ITSN1, JADE1,
JAG1, JAK2, JAM2, JCHAIN, JMJD1C, JRK, JUN, KANSL3, KAT6A, KBTBD2, KBTBD6, KCNJ11, KCNN3, KCNQ5, KCTD17, KCTD2, KCTD20, KCTD5, KDM1A, KDM3B, KDM4B, KDM5A, KDM7A, KDSR, KEL,
KIAA0232, KIAA0930, KIF13A, KIF18A, KIF21B, KIF2A, KIF6, KIF9, KLF11, KLF13, KLF2, KLF6, KLF7, KLHDC10, KLHDC2, KLHL18, KLHL41, KLHL6, KLHL8, KLLN, KMO, KMT2A, KMT2D, KMT2E, KPNB1,
KRABD2, KRAS, KRT20, LAMP1, LAMP3, LAS1L, LATS1, LCP1, LDLRAD4, LDLRAP1, LGALS13, LIMA1, LIMD1, LIMK1, LIMS1, LINC02898, LIPT1, LITAF, LMAN2L, LMBR1, LMNA, LMNB1, LMO2, LMO4, LNPEP,
LNX1, LOC400499, LONP2, LONRF1, LOXL2, LPIN2, LPXN, LRATD2, LRBA, LRIG1, LRP1, LRRC14B, LRRC37A3, LRRC59, LRRC63, LRRC8D, LRRK2, LRSAM1, LSG1, LSM14B, LSP1, LTBP2, LY9, LYN, LZIC,
LZTFL1, LZTS2, MACF1, MACROD2, MAD1L1, MADCAM1, MADD, MAF1, MAGOHB, MAK, MALL, MAN2C1, MANEAL, MAP1LC3B2, MAP3K12, MAP3K5, MAP4K3, MAPK1IP1L, MAPK7, MAPKAPK5, MARCHF7, MARCHF8, MARF1, MARK4, MAT2A,
MATR3, MAZ, MBTPS2, MCL1, MCM2, MCM6, MCTP2, MCUR1, MDH1, MDM2, ME1, MECP2, MED23, MED24, MED4, MED6, MEF2A, MEF2B, MEF2C, MEF2D, MEGF9, MELTF, MEPCE, METAP1, METTL13,
METTL25, METTL9, MFSD11, MFSD12, MGAT1, MGAT5, MGME1, MIB1, MID1IP1, MIDEAS, MKKS, MKLN1, MKNK1, MKNK2, MKRN2, MKRN2OS, MLEC, MLH1, MLLT1, MMP2, MND1, MNDA, MNT, MOB3A, MOG,
MOK, MON1B, MPG, MPHOSPH9, MPP7, MRPL20, MRPL21, MRPL40, MRPL44, MRPL58, MRPS15, MRPS18C, MRPS30, MRPS31, MRPS33, MRTFA, MS4A1, MT-CO1, MT-ND6, MT1E, MTA1, MTDH, MTERF4, MTF2, MTHFD1L,
MTHFS, MTIF2, MTMR10, MTPN, MTRFR, MTSS1, MTUS2, MTX2, MVD, MYB, MYCT1, MYLK3, MYO18A, MYO1C, MYO1G, MYO9B, MYOF, N4BP2, NAB1, NAB2, NACC1, NADK, NAE1, NAGK, NAGPA,
NAMPT, NAP1L1, NAPA, NAV3, NBN, NCBP2, NCBP2AS2, NCBP3, NCOA3, NCOA7, NDST1, NDUFA7, NDUFAF1, NDUFAF5, NDUFB9, NDUFC2-KCTD14, NDUFS4, NDUFV2, NDUFV3, NEDD9, NEK3, NEK6, NEK8, NEMP2, NEURL2,
NFAT5, NFE2L2, NFKB1, NFKB2, NFKBIA, NFKBID, NFKBIZ, NFS1, NFX1, NFXL1, NFYB, NIBAN1, NIBAN2, NIBAN3, NIF3L1, NIN, NIPSNAP2, NKAPD1, NKIRAS1, NKTR, NLRP4, NME1, NME2, NMNAT1, NMNAT2,
NMUR1, NOC4L, NOL9, NOP14, NOS3, NOXA1, NOXO1, NPC1, NPLOC4, NPNT, NPTN, NR2C1, NR3C1, NR4A1, NR4A2, NR4A3, NREP, NRF1, NRG4, NRP2, NRROS, NRXN1, NSA2, NSFL1C, NSL1,
NSMCE3, NSUN6, NTAN1, NTHL1, NUDT5, NUF2, NUMB, NUP42, NUP85, NUP88, NYAP1, ODAD2, ODAD3, ODR4, OFCC1, OFD1, OGFOD3, OLFM2, OMA1, OR2G6, OR3A1, OR5H1, ORMDL3, OTUD4, OTUD5,
OTUD7B, OXSM, OXTR, PABPC4, PAFAH1B3, PAG1, PAK6, PALS2, PAM, PARD3B, PARN, PARP1, PARP10, PARP2, PASK, PATL2, PAX1, PAXBP1, PAXIP1, PBX1, PCBD2, PCDHGC3, PCDHGC5, PCID2, PCLAF,
PCMTD2, PCNP, PCNT, PDCD1, PDCL3, PDE3B, PDE4A, PDE4B, PDE4D, PDE6D, PDE8A, PDS5B, PEA15, PELI2, PEMT, PER1, PEX3, PF4V1, PFDN5, PFKL, PGK1, PGM1, PHACTR3, PHF12, PHF13,
PHF24, PHIP, PHKB, PHLDB1, PHLDB2, PHRF1, PIAS1, PICALM, PIERCE2, PIGA, PIGBOS1, PIGG, PIGX, PIH1D2, PIK3C2A, PIK3C2B, PIK3C3, PIPOX, PITPNM2, PITRM1, PKN1, PLA2G4C, PLAGL2, PLB1, PLCD3,
PLCL2, PLD1, PLD3, PLEK, PLEKHA4, PLEKHG7, PLEKHM3, PLEKHN1, PLGRKT, PLK1, PLPP4, PMCH, PMVK, PNISR, PNOC, PNRC1, POFUT1, POGK, POLDIP3, POLE, POLG, POLG2, POLR1A, POLR2A, POLR2K,
POLR3E, POLR3GL, POMP, POMT2, PON1, POP7, POR, PPCDC, PPFIBP2, PPIL3, PPIP5K2, PPM1A, PPP1R12C, PPP1R16B, PPP1R18, PPP1R37, PPP1R3A, PPP1R3B, PPP1R9B, PPP2CB, PPP2R5A, PPP4R3B, PPP6R1, PPP6R2, PPT2,
PPWD1, PRELID3A, PREX1, PRICKLE1, PRKAA1, PRKAB1, PRKAB2, PRKAG2, PRKCE, PRKCH, PRKCSH, PRKCZ, PRKD2, PROSER2, PRPF6, PRPF8, PRR11, PRRC2C, PRRT1, PRRT2, PRSS27, PSCA, PSD4, PSIP1, PSMA6,
PSMB3, PSMB8, PSMC3IP, PSMC4, PSMD11, PSME3IP1, PTAR1, PTEN, PTMA, PTPA, PTPN6, PTPRC, PTPRO, PTPRU, PTS, PUM1, PUM3, PURB, PWP1, PWWP3A, PXK, PXMP2, PXT1, PYCR1, R3HCC1,
RAB18, RAB27A, RAB31, RAB3A, RAB4B, RAB5IF, RABEP1, RABGAP1L, RABGGTA, RAD21, RAD23B, RAD51AP2, RALA, RANBP1, RAP2B, RAPGEF1, RAPGEF4, RAPGEF6, RARG, RARS1, RASA1, RASAL2, RASGRP3, RAVER2, RB1,
RBBP5, RBBP6, RBM28, RBM42, RBM45, RBM47, RBMS3, RBPJ, RCC2, RCOR1, REEP1, REEP2, REL, RERE, REV3L, REXO4, REXO5, RFESD, RFTN1, RFXANK, RGL2, RGS1, RGS3, RGS5, RHBDF1,
RHBDF2, RHEB, RHEX, RHOA, RHOB, RHOT2, RIGI, RILPL2, RIMS2, RINT1, RIPK2, RIPOR2, RMDN1, RMI1, RMND1, RNASEH2C, RND1, RNF128, RNF139, RNF151, ROMO1, ROPN1L, RPAIN, RPL11, RPL12,
RPL15, RPL26, RPL27, RPL37, RPL38, RPL6, RPLP0, RPP40, RPS12, RPS15, RPS17, RPS19BP1, RPS20, RPS28, RPS3A, RPS7, RRAGC, RRP15, RRP1B, RRP8, RRS1, RSAD1, RSAD2, RSF1, RTF2,
RTTN, RUNX3, S100A10, S100A7A, SACM1L, SAE1, SAMD4A, SAR1B, SARNP, SAT1, SBNO1, SCAMP1, SCAMP2, SCAMP4, SCAMP5, SCARB2, SCIMP, SCN3B, SCN8A, SCRIB, SCUBE2, SDCCAG8, SDE2, SDF2, SDK1,
SEC13, SEC14L1, SEC22C, SEC23A, SEC61A1, SECISBP2, SECTM1, SELENOF, SELENOH, SELENOT, SELPLG, SEMA3E, SEMA4B, SEMA4D, SEMA7A, SEPTIN2, SEPTIN5, SERP1, SETBP1, SETD2, SF3B3, SFTA2, SGCA, SGMS1, SH2B1,
SH3BP1, SH3GL1, SH3GLB1, SHARPIN, SHLD1, SIGMAR1, SIK2, SIPA1L3, SIRPB2, SIRT1, SIRT6, SKIL, SLA, SLAIN1, SLC10A7, SLC12A2, SLC12A4, SLC12A8, SLC15A4, SLC16A1, SLC16A13, SLC16A5, SLC17A5, SLC1A4, SLC22A23,
SLC22A5, SLC22A7, SLC24A1, SLC25A16, SLC25A4, SLC26A2, SLC27A2, SLC2A13, SLC35A1, SLC35B1, SLC37A3, SLC39A3, SLC41A1, SLC44A1, SLC45A3, SLC66A2, SLFN13, SLX4IP, SLX9, SMAD3, SMARCA2, SMARCD2, SMCO4, SMG5, SMG6,
SMIM14, SMIM36, SMIM8, SNAP23, SNAPC5, SNF8, SNORC, SNRPA1, SNRPE, SNX1, SNX11, SNX13, SNX14, SNX17, SNX18, SNX29, SOCS1, SORBS1, SORBS2, SORBS3, SORL1, SOST, SP140, SP2, SPAG5,
SPAG6, SPATA2, SPATA4, SPEG, SPG7, SPHK1, SPIB, SPINK14, SPP1, SPRY2, SPRYD4, SPTAN1, SREBF1, SREK1IP1, SRGN, SRRD, SRRM3, SRSF2, SRSF3, SS18L1, SSBP1, SSBP4, ST20, ST3GAL1, ST6GAL1,
ST7, ST8SIA4, STAP2, STARD10, STAT1, STAT3, STEEP1, STIM1, STIM2, STING1, STIP1, STK10, STKLD1, STMP1, STOML1, STPG1, STRIP1, STX10, STX16, STX16-NPEPL1, STX4, STX6, STXBP1, STYXL1, SUB1,
SUDS3, SULF1, SUN1, SUPT16H, SUPT4H1, SURF4, SVIL, SYCE2, SYNCRIP, SYNJ2, SYNPO2L, SYP, SYS1, SYS1-DBNDD2, SYT17, SYT7, SYTL3, TAB1, TACC1, TACC2, TAF12, TAF4, TANK, TAP1, TAP2,
TARS1, TARS2, TAS1R1, TAS2R9, TASL, TATDN1, TATDN3, TBC1D1, TBC1D10A, TBC1D19, TBC1D4, TBCD, TBKBP1, TBL1X, TBL1XR1, TBL3, TBP, TBX4, TCEA1, TCEANC, TCF4, TCF7, TCTA, TCTN1, TCTN3,
TDP1, TDRD7, TEDC1, TEFM, TEKTIP1, TELO2, TEX38, TFAM, TFAP4, TFEB, TFRC, TGFB1I1, TGFBI, TGM2, THADA, TIAM2, TIFA, TIGD1, TIGD2, TIMM8A, TLCD1, TLDC2, TLE4, TLR5, TM7SF3,
TMA16, TMC1, TMED1, TMED5, TMED9, TMEM116, TMEM117, TMEM131, TMEM138, TMEM147, TMEM167B, TMEM170A, TMEM18, TMEM222, TMEM230, TMEM237, TMEM242, TMEM245, TMEM259, TMEM35B, TMEM39B, TMEM41A, TMEM60, TMEM63A, TMEM68,
TMEM79, TMEM9, TMPRSS9, TMX3, TNFAIP3, TNFAIP8, TNFRSF17, TNFSF13B, TNFSF14, TNIP2, TNRC18, TNRC6B, TNRC6C, TNS3, TOB2, TOMM40, TOMM40L, TOMM6, TOMM70, TOP3B, TOR1AIP1, TP53, TPD52L2, TPH2, TPR,
TPST1, TRA2A, TRAC, TRAF1, TRAF3, TRAF4, TRAJ10, TRAJ11, TRAJ12, TRAJ47, TRAJ6, TRAJ7, TRAM1, TRAPPC2, TRAPPC2B, TRAV14DV4, TRDMT1, TRIB1, TRIM13, TRIM33, TRIM38, TRIP4, TRMT1, TRMT1L, TRMT2A,
TRMU, TRNAU1AP, TRPV2, TSC1, TSC22D1, TSC22D2, TSC22D3, TSEN15, TSEN54, TSGA10, TSLIG3B, TSN, TSPAN10, TSPAN18, TSPAN7, TSPOAP1, TSPYL1, TSR3, TTC12, TTC9B, TTI2, TTLL9, TUBA4A, TUBA4B, TUBGCP2,
TUBGCP3, TUFM, TUT7, TVP23A, TXLNB, TXN2, TXNDC12, TXNDC17, TXNDC9, TYW3, U2SURP, UBA7, UBAC2, UBALD2, UBC, UBE2E2, UBE2F, UBE2H, UBE2J2, UBE2O, UBE3A, UBE3D, UBIAD1, UBR4, UBTF,
UBXN11, UBXN2A, UHRF2, UIMC1, UNC5CL, UPF2, USP15, USP3, USP4, USP48, USP51, USP9X, USPL1, UTP15, UTP3, UTRN, VANGL1, VARS2, VDR, VEGFA, VEZF1, VGLL4, VIM, VLDLR, VPS16,
VPS28, VPS36, VPS37B, VPS9D1, VSTM2L, VWA7, VWC2, WAC, WASHC5, WASL, WDFY1, WDR1, WDR11, WDR24, WDR36, WDR41, WDR44, WDR45, WDR7, WDR82, WDR87, WDR89, WIZ, WNT10A, WRAP53,
WRNIP1, WWOX, WWTR1, XIRP1, XPO6, XRN1, XTBD1, XXYLT1, YARS1, YJEFN3, YJU2, YJU2B, YME1L1, YWHAH, YY1AP1, ZBED1, ZBED5, ZBTB35, ZBTB37, ZBTB4, ZBTB43, ZC3H12C, ZC3H3, ZC3H6, ZCCHC4,
ZCCHC7, ZCCHC8, ZEB1, ZEB2, ZER1, ZFAND5, ZFAT, ZFHX3, ZFP30, ZFP69B, ZFP90, ZFP91, ZFP91-CNTF, ZFR, ZFYVE19, ZFYVE9, ZGPAT, ZMAT2, ZMIZ1, ZMPSTE24, ZNF106, ZNF148, ZNF165, ZNF169, ZNF174,
ZNF202, ZNF213, ZNF217, ZNF23, ZNF24, ZNF276, ZNF287, ZNF3, ZNF346, ZNF367, ZNF385A, ZNF397, ZNF408, ZNF410, ZNF443, ZNF484, ZNF527, ZNF529, ZNF561, ZNF580, ZNF581, ZNF609, ZNF622, ZNF687, ZNF721,
ZNF746, ZNF747, ZNF768, ZNF770, ZNF790, ZNF821, ZNF827, ZNF839, ZNF843, ZNF85, ZNFX1, ZPBP, ZPBP2, ZSCAN12, ZSCAN25, ZSCAN32, ZSWIM6
